salivary gland cell autophagic cell death (GO:0035071)
Drosophila melanogaster, FlyEnrichr library GO Biological Process GeneRIF

Set type: genes linked to the term through PubMed papers that mention both

Genes (11):
192347, Atg1, Atg17, Dronc, drpr, Fhos, Hml, IP3K2, mir-14, Rala, ref(2)P
